regulation of actin filament length
Homo sapiens, Harmonizome dataset GO Biological Process Annotations 2023

Any process that controls the length of actin filaments in a cell. (Gene Ontology, GO_0030832)

Link: http://amigo.geneontology.org/amigo/term/GO_0030832
Set type: biological process
Association: gene-biological process associations from curated gene annotations
Measurement: association by literature curation

Genes (10):
- ARHGAP35 (Rho GTPase activating protein 35)
- BRK1 (BRICK1 subunit of SCAR/WAVE actin nucleating complex)
- CXCL12 (C-X-C motif chemokine ligand 12)
- EPS8 (EGFR pathway substrate 8, signaling adaptor)
- MYO3A (myosin IIIA)
- MYO3B (myosin IIIB)
- NAA80 (N-alpha-acetyltransferase 80, NatH catalytic subunit)
- NEB (nebulin)
- TMSB4Y (thymosin beta 4 Y-linked)
- WAS (WASP actin nucleation promoting factor)
